protein localization to cell periphery
Mus musculus, miEAA, miRPathDB GO Biological process mature

microRNAs (1):
- mmu-miR-503-5p
